# Eya1 (EYA transcriptional coactivator and phosphatase 1)

Organism: Mus musculus
Source: TFLink, small- and large-scale evidence

Targets (1):
Atoh1
